serotonergic synapse
Bos taurus, Gene Ontology annotations

A synapse that uses serotonin as a neurotransmitter.

Identifier: GO:0099154
Parent terms: is a synapse
Aspect: cellular component
Evidence codes: IEA electronic annotation

Genes annotated directly (1):
- HTR1B (5-hydroxytryptamine receptor 1B): is active in, IEA
